Cell type: CD8-positive, alpha-beta memory T cell, liver
Species: Homo sapiens
Database: Human Reference Atlas ASCT+B tables
Located in: hepatic Lobule
Organ: liver

Gene markers (2):
PRDM1, ZNF683

Protein markers (4):
- CD69 (CD69 molecule)
- CD8A (CD8 subunit alpha)
- ITGAE (integrin subunit alpha E)
- TRAC (T cell receptor alpha constant)
